Organism: Homo sapiens
Source: ChEA3 tissue library, pancreas
Content: genes co-expressed with the factor in samples of this tissue

Co-expressed genes (300):
ARAP1 PCNX3 TMEM250 PITPNM1 SPTBN2 TMEM184B BCR PIK3R2 PTPN23 CIC NUMA1 CELSR1 MEGF8 FBXL19 DGCR2 CASKIN2 INTS1 CHPF LTBP3 TNRC18 RP11-958N24.1 WDR24 LAMA5 RNF40 RFX1
NCOR2 PRR12 RAI1 FRMD8 ZNF646 SBF1 SLC6A9 CLSTN1 AP2A1 MED16 SKI TOR4A PLXNB2 MLLT1 PKD1P1 PNPLA6 NOTCH1 SREBF1 TRIOBP INPPL1 PLEC NCDN ZNF219 VAV2 PPP1R26
LRP5 BCAR1 CNOT12 ABCA2 SCAP SCAF1 GPR153 AGRN SLC1A5 RAB11FIP3 ADM2 ALG12 TRAF7 CLCN7 RAB43 TBC1D10B POLRMT ZNF282 ZNF512B ZNF213 PTPRU CHERP OBSCN HS3ST1 SIX5
PGAP6 NELFB MED22 RAVER1 FBRS ZNF574 VPS51 RUSF1 LMF2 WDR81 TMEM132A ARHGAP39 BTBD2 PLCD3 ZNF687 ATG2A SACK1H MAP3K11 PKD1 SLC26A1 ELFN2 CTBP1 PIGQ TMEM129 UPF1
TAOK2 MBD3 PLEKHH3 KIF7 NCKAP5L PPAN-P2RY11 MAN2B2 EVI5L AP5B1 FBXL14 GGT1 ZC3H7B GGTLC5P PC MAP1S ITGB4 RP11-1212A22.1 CDIPT ZNF865 TIGD5 FLYWCH1 SLC7A5 DHRS3 SCAMP4 KLC2
ATP13A1 TOM1L2 IFT140 NIBAN2 ABCD1 GMEB2 WIZ AP3D1 SLC38A10 TRMT2A ERF CLIP2 CDC42BPB LAMB2 CRAMP1 RNF123 DLG5 CARD10 ZNF598 SRCAP GAA LONP1 ITPK1 CSNK1G2 USP20
ZDHHC8 PFKL PACS2 UNC93B1 SUN2 ZC3H4 KIAA0930 DVL1 FAM234A ATN1 PATZ1 BAHCC1 HCFC1 TAB1 RP11-49I11.3 XYLT2 MOV10 AGAP3 PIEZO1 PIP5K1C RPTOR SCRIB TTLL12 EGLN2 ARHGEF40
HSPG2 CICP16 BRF1 GHDC EDAR STRN4 AP1B1 CACTIN MAN2B1 HLA-U FAM20C C2CD2L USP19 SAMD1 AXIN1 SLC45A4 SIPA1L3 ZNF316 TMEM94 STPG3 H3-4 HSF1 MICALL1 NDOR1 ATXN2L
ATXN7L3 LRFN4 SETD1A MED15 NR1H2 MED25 FOXL2 CICP18 VTI1BP4 PKN1 RP1-290F12.3 SSH3 FIZ1 MEGF6 CAPN1 R3HDML ANAPC2 BRD3 SLC35E2B ZNF768 ZNF628 MARK2 CRTC1 DNAJC5 RNF31
OBSL1 SETD1B MAN1B1 ZBTB7B LRRC14 AKT1 TSC2 DIDO1 PKD1P6 MOGS MTCYBP16 GPAA1 SH3GL1 KLHL26 CTD-2135J3.4 PPP6R2 ZNF469 AHDC1 NEURL4 H6PD PPIL2 MNT KATNIP INPP5E ZNF358
SH3BP1 PMEPA1 LRSAM1 ESPNL XAB2 GNA11 GJD3 RBM10 BMP7 SIPA1 MARCHF9 EDC4 MTSS2 TBC1D9B TBL3 MINK1 SLC2A4RG SLC4A2 ALDH16A1 ARHGEF17 RFNG GPC1 MGAT4B KLF5 OSBPL5
CEP170B LIPE EVPL ADCY6 PEX10 PLA2R1 SLC12A4 DGKQ CEBPB LZTR1 NCKIPSD PARP4P1 FKBP8 SNAPC4 NLRX1 CBX4 ADAMTS13 KIAA2013 PRKCSH CCDC97 SPHK2 EHMT2 HACL2 FBXW5 CPTP

Transcription factor: RXRA (retinoid X receptor alpha)
